# phagocytosis (GO:0006909)

Organism: Caenorhabditis elegans
Source: WormEnrichr library GO Biological Process AutoRIF Predicted zscore
Set type: genes predicted for the term from their co-expression with genes already linked to it

Genes (200):
rgs-1, sur-2, unc-94, nlr-1, F53C11.5, coh-1, phac-1, ndrr-2, zer-1, mex-6, F38B7.3, C29H12.6, num-1, nfyb-1, nhl-2, nmat-2, zfp-1, pkc-1, allo-1, let-526, nhr-4, atf-7, B0546.4, K10C3.4, pos-1,
fsn-1, hmp-1, cpt-1, tex-2, ipla-6, mfb-1, lat-1, vab-1, sup-17, daf-1, lgg-2, spn-4, nyn-2, M01H9.3, mig-38, csk-1, C14A11.9, F54B11.5, nhr-20, ckr-2, C17H11.2, ehs-1, lin-59, scrm-1, F56C9.10,
baz-2, F48A11.4, mtm-3, olrn-1, cbpl-1, C05E11.3, F26F12.3, K09F5.6, F21F3.7, ZK484.3, R03G5.6, mdt-27, dip-2, drap-1, tbc-8, Y50D7A.8, F53C3.5, R04E5.8, meg-2, vps-32.1, sma-9, lag-1, pmk-2, C50B6.3, M163.1,
zipt-11, ZC443.3, soem-1, nhr-71, C01G6.4, Y44A6C.1, daf-19, unc-84, nhr-154, magi-1, let-60, unc-40, gei-17, lst-6, dmd-9, gcy-19, mtm-6, F58B3.6, F54C8.6, zyg-11, cdc-42, picc-1, M03C11.1, fbxa-153, asd-1,
Y50D4C.6, fbxa-24, hsf-1, C39F7.5, apr-1, unc-108, bath-44, fnip-2, cdc-14, nhr-66, tam-1, F57A8.1, nosr-1, mbk-2, ulp-4, supr-1, R02F2.1, gsp-2, pde-3, grk-1, unc-34, sel-5, ksr-1, cam-1, ptp-3,
M01B12.4, xpo-1, daf-5, Y43F8C.3, R09F10.3, rin-1, pis-1, ced-4, ipla-2, T28B11.1, jip-1, F53C3.6, F35A5.8, ags-3, F20C5.6, C33A11.2, Y61A9LA.1, nhl-3, T13A10.2, fmil-1, snx-27, unc-71, lin-28, hmp-2, tres-1,
M02E1.1, ikke-1, atg-18, kin-4, B0228.6, nhr-274, bath-43, efn-4, cbp-1, fzr-1, mex-5, aipr-1, ogt-1, F09G2.2, lin-45, pup-2, maco-1, ZK524.4, ldb-1, wnk-1, ing-3, egl-27, Y97E10AR.1, pho-5, jmjd-2,
miz-1, atg-13, dpy-21, K09E3.7, Y57G11C.33, daf-3, Y54G2A.26, F10E7.9, ceh-58, T10D4.6, ippk-1, nhr-49, F36D4.5, tbc-1, sam-4, F58D5.5, cls-3, egrh-1, dct-1, adm-2, lsy-22, nhr-243, tol-1, tag-266, unc-26
